ovarian dysgenesis 9
Mus musculus, Alliance of Genome Resources disease annotations

A 46 XX gonadal dysgenesis characterized by severe nonsyndromic primary ovarian insufficiency with primary amenorrhea, hypoplastic or absent ovaries, and delayed bone age that has material basis in homozygous mutation in the SPIDR gene on chromosome 8q11.

Identifier: DOID:0061013
Synonyms: ODG9
Parent terms: is a autosomal recessive disease; is a 46 XX gonadal dysgenesis
Evidence codes: IEA electronic annotation

Associated genes (1):
- Spidr (scaffolding protein involved in DNA repair): implicated via orthology, IEA based on SPIDR (Hsa)
